Organism: Candida albicans SC5314
Source: Gene Ontology annotations
Aspect: molecular function
Evidence codes: IBA biological aspect of ancestor

Genes annotated directly (1):
- CAALFM_C110240CA: enables, IBA

GO term: oxaloacetate decarboxylase activity
Catalysis of the reaction: H+ + oxaloacetate = CO2 + pyruvate.
Identifier: GO:0008948
Synonyms: oxalacetic acid decarboxylase activity; oxaloacetate carboxy-lyase (pyruvate-forming)
Parent terms: is a carboxy-lyase activity
